# ZNF93 (zinc finger protein 93)

Organism: Homo sapiens
Source: ChEA3 tissue library, breast
Content: genes co-expressed with the factor in samples of this tissue

Co-expressed genes (300):
ZNF714 ZNF43 ZNF681 ZNF738 BNIP3P27 ZNF730 ZNF253 ZNF724 AGO2 TULP4 RP11-15H20.8 ZNF571 MTRNR2L8 ZNF682 ATF7IP UBN2 ZNF529 CEP350 FAM117B LATS1 HIVEP1 ZNF85 ATAD2B EP300 MGA
XYLB TET1 CBX5 ALMS1 USP6NL SMARCC1 USF3 ZNF100 ZNF708 ZNF701 ZNF254 AFG2A NFATC3 ZNF430 CEP78 ZNF486 USP37 ZNF233 ASH1L ZNF101 SNX27 ZYG11A CASP2 MTRNR2L6 ZNF260
ZNF492 INO80D ZNF382 SFT2D2 PPP1R9A ZNF286A ZNF626 MMS22L ZBTB24 ZNF726 GEN1 ZNF625 CEP192 GABRG3 TICRR CHD7 BMS1P17 THOC5 ZNF736 ZNF566 LHFPL5 SGO1 RP11-313J2.1 ZNF695 SBNO1
BRCA2 KIAA1958 PRR14L KANSL1L RP11-381O7.3 MTPAP ZNF250 FANCD2 KDM2B GATAD2B CNOT4 MCM9 CCDC171 DNAH14 RAD51B CNKSR3 GDAP2 CFAP299 RANBP17 ATP5F1BP1 ZNF850 XPNPEP3 UBE2Q2P2 CHAF1B SANBR
ZNF28 PHACTR4 ARID2 ELK4 ZNF623 ZNF429 TSEN2 ZNF480 ZNF460 KIF24 GAB1 GGNBP1 L3MBTL4 VCPIP1 SCAI B4GALNT2 ZNF451 PCDHGA8 TIAM1 TPM3P9 NUP214 NOL9 ZNF562 ZNF17 LRIG2
TOGARAM1 RP11-382D8.3 MBD5 RAB3IP LIN54 RO60 MTRNR2L11 NBPF12 ZNF551 HSPA8P14 EBLN2 TRIM33 ARHGEF9 FLVCR1 ZNF506 HELLS CEP97 RBM48 ATP6V0A2 SLC25A44 E2F5 R3HDM1 INTS6 ZNF257 POU2F1
KMT2A ACTG1P21 STRBP CA5B ZNF675 ZNF525 VN1R81P ARHGAP11B HACE1 RP3-449O17.1 RP11-598P20.3 RP11-504P24.3 CTC-260E6.7 TRIM60 RRN3P1 ZNF519 ZNF619 H2AC16 TIAM2 AC002400.1 POLQ ZNF292 KIAA1549 BNIP3P17 ZNF8
H3C11 CCP110 ZNF439 RP11-759L5.2 THOC1 ZNF14 BIRC6 POMK SEPTIN3 NPAT TYW5 PAPOLG ZNF124 ZNF44 XRCC2 PRMT1P1 PRDM2 ZFP42 DGKH POLN AP000662.9 LCLAT1 PHC3 SHPRH NDUFA5P2
ZNF568 RNF115 CEP135 ZMYM6 ZNF605 RPH3A RFC5 ZNF91 AGO3 ZNF732 DDI2 SERPINE4P GABPB2 IPO5P1 RPGRIP1L ATXN7L1 ICE2 OAZ3 PTCHD1 CASP8AP2 TIGD1 PHLPP1 ABI2 ACVR2B MTRNR2L12
CYP3A43 RGPD5 FGF13 RIMS1 GK5 PRRC2C UBAP2 CTD-2339M3.1 STIL RP11-113C12.4 FIRRM MANSC1 STX17 NOTCH2NLA CCDC162P REV3L SPICE1 TSPYL3 MTRNR2L10 ZNF318 THAP5P1 CFL1P1 H1-1 SCAF4 RP11-34P1.1
ZNF669 MPHOSPH9 OR4A49P SUV39H2 RP11-849H4.2 CYB5R5 HSP90AA5P ZNF236 USP34 ZNF876P RP11-182N22.7 ACTR3B ARL4AP1 HELZ NBPF19 MEX3A LINC00674 MTND1P10 ZNF107 ZNF778 SLC9A7P1 SENP1 GPR75 ATXN7 MSH6
KCNV1 SETD5 ZNF585A ZFP30 SMAD2 JMY SMG1 ZNF141 PUS7L PTBP3 ZNF829 ZNF99 GAS2L3 ZNF765 ZNF442 MTO1 MYEF2 GABRB3 ZNF737 ZNF678 LSM3P4 ZNF891 AMER2 ZNF507 MTMR12
